Gene list: heme biosynthetic process
Species: Homo sapiens
Database: Harmonizome dataset GO Biological Process Annotations 2015
Description: The chemical reactions and pathways resulting in the formation of heme, any compound of iron complexed in a porphyrin (tetrapyrrole) ring, from less complex precursors. (Gene Ontology, GO_0006783)
Link: http://amigo.geneontology.org/amigo/term/GO:0006783
Set type: biological process

Genes (20):
- ALAS2 (5'-aminolevulinate synthase 2)
- HMBS (hydroxymethylbilane synthase)
- ALAS1 (5'-aminolevulinate synthase 1)
- NFE2L1 (NFE2 like bZIP transcription factor 1)
- UROS (uroporphyrinogen III synthase)
- TSPO (translocator protein)
- UROD (uroporphyrinogen decarboxylase)
- ALAD (aminolevulinate dehydratase)
- SLC11A2 (solute carrier family 11 member 2)
- IBA57 (iron-sulfur cluster assembly factor IBA57)
- SLC25A39 (solute carrier family 25 member 39)
- PPOX (protoporphyrinogen oxidase)
- COX15 (cytochrome c oxidase assembly factor COX15)
- SLC25A38 (solute carrier family 25 member 38)
- ATP5IF1 (ATP synthase inhibitory factor subunit 1)
- FXN (frataxin)
- CPOX (coproporphyrinogen oxidase)
- TMEM14C (transmembrane protein 14C)
- FECH (ferrochelatase)
- COX10 (cytochrome c oxidase assembly factor heme A:farnesyltransferase COX10)
